Organism: Homo sapiens
Source: DGIdb

Targets (4):
- PIK3CA (phosphatidylinositol-4,5-bisphosphate 3-kinase catalytic subunit alpha): inhibitor; GuideToPharmacology
- PIK3CB (phosphatidylinositol-4,5-bisphosphate 3-kinase catalytic subunit beta): inhibitor; GuideToPharmacology
- PIK3CD (phosphatidylinositol-4,5-bisphosphate 3-kinase catalytic subunit delta): inhibitor; ChEMBL, GuideToPharmacology
- PIK3CG (phosphatidylinositol-4,5-bisphosphate 3-kinase catalytic subunit gamma): inhibitor; GuideToPharmacology

Compound: SELETALISIB
